Curated Gene Ontology annotations of one organism
Evidence codes: IDA direct assay; ISS sequence or structural similarity

hydroxymethyl-, formyl- and related transferase activity (molecular function, GO:0016742)
- P31654 (Deoxyuridylate hydroxymethyltransferase): enables, IDA PMID:8527927

host cell cytoplasm (cellular component, GO:0030430)
- 9.1 (Tail sheath protein): located in, ISS

virus tail (cellular component, GO:0098015)
- 9.1: part of, IDA PMID:6827651

Organism: Bacillus phage SPO1
